ATP export (GO:1904669)
Homo sapiens, miEAA, GO Annotations indirect mature

microRNAs (44):
hsa-miR-106b-5p, hsa-miR-142-5p, hsa-miR-17-5p, hsa-miR-183-5p, hsa-miR-192-5p, hsa-miR-20a-5p, hsa-miR-20b-5p, hsa-miR-21-5p, hsa-miR-3613-3p, hsa-miR-4708-5p, hsa-miR-4756-3p, hsa-miR-505-3p, hsa-miR-519d-3p, hsa-miR-548a-5p, hsa-miR-548ab, hsa-miR-548ad-5p, hsa-miR-548ae-5p, hsa-miR-548ak, hsa-miR-548am-5p, hsa-miR-548ap-5p, hsa-miR-548aq-5p, hsa-miR-548ar-5p, hsa-miR-548as-5p, hsa-miR-548au-5p, hsa-miR-548av-5p,
hsa-miR-548ay-5p, hsa-miR-548b-5p, hsa-miR-548bb-5p, hsa-miR-548c-5p, hsa-miR-548d-5p, hsa-miR-548h-5p, hsa-miR-548i, hsa-miR-548j-5p, hsa-miR-548k, hsa-miR-548l, hsa-miR-548o-5p, hsa-miR-548w, hsa-miR-548y, hsa-miR-559, hsa-miR-5590-3p, hsa-miR-625-3p, hsa-miR-6792-5p, hsa-miR-8054, hsa-miR-93-5p
